microRNA set: GCGAGUC
Species: Mus musculus
Database: miEAA, miRBase Seed family mature

microRNAs (1):
mmu-miR-712-3p
